Organism: Homo sapiens
Source: Harmonizome dataset COSMIC Cell Line Gene Mutation Profiles
Set type: cell line
Association: gene-cell line associations by mutation of gene in cell line
Measurement: gene mutation by data aggregation

Genes (229):
AARS2, ABCA6, ABCB1, ABI3BP, ACTC1, ADGRE1, ADGRE4P, ADGRF4, AGAP3, AGAP7P, AGRN, AHR, AKAP13, ALMS1, ANK2, ANP32E, AP1B1, APC, ARHGAP11A, ARHGEF4, ASAP2, AVL9, B4GALNT3, BACH1, BAG3,
BEST3, BFSP2, BMPER, BRD8, BSN, C4BPA, CADM1, CAMSAP3, CCDC40, CD226, CDH11, CDKN1A, CENPC, CFAP100, CHRNB2, CNTN2, COL1A1, COL4A2, COL4A6, COL5A1, CR2, CRTAM, CSPG4, DCAF12, DCC,
DENND2A, DES, DNAH17, DNAH2, DNAH5, DNAH6, DNM3, DPP10, DSTYK, DTX2, EPHA4, ERAS, ETV2, FAM181A, FBF1, FBXW2, FCGBP, FCGR2A, FN1, FUCA1, GAA, GABRB1, GALNT17, GBA1LP, GCDH,
GFM2, GFRA2, GLDC, GLS2, GNAS, GPC5, GRIK2, GUCY1A2, HECTD1, HELQ, HEPH, HIVEP3, HLA-DOA, HLX, HNRNPUL2, HSPG2, HYAL2, IFNAR1, IL1RAP, INHBC, INTS1, INTS12, IQGAP1, IQGAP3, ITGB7,
ITGBL1, KCNB2, KDM4B, KIF13B, KLHDC7B, KMT2A, KRTAP10-8, L3MBTL3, LAMA3, LAMC3, LEPR, LGALS8, LPGAT1, LRBA, LRP2, LRRC53, LRRN2, MACC1, MAGEB18, MAP2K3, MAP3K5, MAP7, MCFD2, MCOLN1, METTL16,
MMP20, MRPL3, MTCH2, MUC5AC, MUC5B, MYCBPAP, MYCL, MYH1, MYH2, MYO1A, MYOT, MZF1, NAALADL2, NBPF10, NCOA3, NECTIN4, NEDD4L, NEUROD6, NF2, NID2, NRG2, NRXN3, NTRK1, OR10A5, OR4S2,
OR5H2, OR6B3, PADI3, PALM2AKAP2, PCDHB1, PCDHB5, PCDHB8, PCDHGA10, PCNT, PCYT2, PDE4A, PEAK1, PHC2, PHF10, PLAA, POTEC, PPFIA4, PRAME, PRDM16, PRDM5, PREX1, PRUNE2, QRICH2, QTMAN, RASEF,
RAVER2, RB1, RBM27, RELN, REV3L, RGS2, RGS9BP, RNF32, RP1, RPTOR, RYR1, SACS, SCAND3, SCRIB, SEC22C, SENP6, SETDB1, SHISA3, SLC25A18, SLC30A3, SLCO1C1, SLITRK1, SLITRK2, SMC3, SNAPC2,
SSNA1, STK17A, STXBP1, SUPV3L1, TBXAS1, TECR, TLR6, TMPRSS15, TNMD, TNPO3, TNS1, TP53, TRPM1, TRPM3, TTN, USP2, VWA3A, WDR89, YIPF1, YLPM1, ZC3H11A, ZEB1, ZFP36L2, ZFYVE26, ZMYND8,
ZNF106, ZNF174, ZNF534, ZNF667

Gene list: LB831-BLC
